# cytoplasmic ribonucleoprotein granule (GO:0036464)

Organism: Caenorhabditis elegans
Source: WormEnrichr library GO Cellular Component GeneRIF Predicted zscore
Set type: genes predicted for the term from their co-expression with genes already linked to it

Genes (200):
msh-6 acly-2 nte-1 egg-1 pole-1 Y48G1C.8 dgk-4 elli-1 dog-1 hcp-4 egl-45 Y73B3A.1 luc-7L3 nmy-2 C50F2.2 rskn-1 npp-6 zyg-8 duo-1 dock-11 pgl-3 M04F3.5 T23H2.3 maph-1.3 lin-41
maph-1.2 smc-6 Y53F4B.9 W04A8.6 imb-3 T19B4.5 kin-4 plk-3 T07C4.3 ptc-1 athp-1 picd-1 rga-3 wdr-5.3 puf-11 mrp-4 F54E12.2 bltp-2 Y56A3A.16 npp-3 spd-1 ama-1 F33E11.3 him-6 hum-2
uba-2 F45F2.10 K12D12.5 parp-1 let-711 npp-14 pqn-87 rrf-3 ints-1 ppm-1.D smc-4 cept-2 taf-6.2 npp-21 zfr-1 mct-2 ZK688.5 cbd-1 hrde-1 Y65A5A.2 btf-1 attf-3 pipp-4P Y66D12A.19 nemp-1
glh-1 K11H3.8 C01F1.6 wago-1 nefr-1 gld-4 him-1 mre-11 ani-1 usp-4 tbcd-1 icp-1 K05C4.4 par-4 bath-40 kca-1 Y82E9BR.2 Y57A10A.31 cul-3 K11H3.4 psme-4 cgh-1 Y77E11A.7 pid-5 gld-1
F31F6.1 pgl-1 H05L14.2 gla-3 nprt-1 arid-1 hcp-1 puf-3 mcm-2 scc-2 sumv-1 snrp-200 pod-1 Y41D4B.4 par-3 rpn-1 Y59A8B.21 cand-1 F25G6.9 pygl-1 egg-2 pold-1 zyg-9 Y54G11A.1 xpd-1
Y50D7A.8 npp-9 lin-36 rga-4 acs-13 B0511.12 inpp-4B vbh-1 Y48G1BL.5 mex-1 slmp-1 D1044.6 chc-1 egg-6 egg-4 pqn-59 fcho-1 sqv-5 M106.2 ubxn-3 dna-2 met-2 mrp-7 cye-1 npp-10
eel-1 mel-28 hrpu-1 C10G11.6 cmtr-1 cdc-48.1 gfat-1 F56C9.10 wago-4 lex-1 perm-1 glh-2 cnk-1 nos-3 cyp-31A2 clk-2 npp-7 ecps-1 prg-1 set-9 wee-1.3 gsox-1 R119.1 chs-1 top-3B
ztf-20 sep-1 ced-3 zwl-1 mask-1 klp-19 glh-4 rme-2 ntl-3 rnp-8 tim-1 mip-2 apc-17 F26F2.7 rbm-26 F41H10.3 memi-3 gfat-2 hpo-40 rpn-2 puf-10 rod-1 pqn-20 npp-12 C14B1.7
